Organism: Homo sapiens
Source: Harmonizome dataset GeneRIF Biological Term Annotations
Set type: biological term
Association: gene-biological term associations from literature-supported statements describing functions of genes
Measurement: association by literature curation

Genes (83):
SLC16A1, FCGR1A, MTHFR, NFKB1, STMN1, TRADD, HBA2, ETV6, ATG5, MIR129-2, ROR1, TLR9, ALAD, MIR203A, MIR663A, JAK2, MAG, ZMYND11, ABL1, VEGFA, KITLG, MSH2, YBX1, GATA2, ABO,
PTPN11, MECOM, HFE, PLAUR, G6PD, TCIM, HRAS, CXCR2, SMARCB1, BGLAP, PCNT, FCGR3A, MIR126, RGS2, RGS1, XRCC1, HBA1, DEFB1, BCL11B, HSPA4, HBB, TNFRSF10A, TET2, NPM1, GNLY,
TNF, TPMT, UGT1A1, TYMS, CD83, ZAP70, CDKN1B, CD14, DPP4, TNFRSF10B, PRKN, MLH1, DNMT3A, FLT3, CDA, PACRG, NTRK3, KIR3DL1, CD44, ZNF268, SORL1, KMT2A, WT1, ROR2, MAGEA1,
FTL, EIF4E, HMGB1, ATRX, RGS5, PROCR, DLC1, ABCC1

Gene set: hematological
